GATA3 (GATA binding protein 3) (part 7 of 9)
Homo sapiens, GTRD 20.06

Method: at least one ChIP-seq meta-cluster of the factor in the promoter, -1000 to +100 bp from the transcription start site

Bound genes, continued:
UBE2R2, NDUFA3, SHTN1, RASGRP2, AP2S1, RAB10, BLVRB, LOC124904154, LOC107986749, DLEU7-AS1, ENSG00000277757, AC018653.1, KCNC1, RPLP0P10, AC121757.1, PDCD10, PARS2, BRD4, ZNF322, KATNA1, COXFA4, ENSG00000249245, JAG1, NPAS2, ENSG00000272617,
ENSG00000256407, TIMP2, AP002815.1, RPL5P24, ELAVL4, NOAZFP, TM4SF18, MCEE, ENSG00000169075, ENSG00000215296, NSD1, ENSG00000277320, SNORD1B, LINC02172, MRPL1, AC022146.2, PIGH, GUSB, RASA2, SNORD84, GRAMD4P8, MAP3K11, RPUSD1, BLOC1S3, ENSG00000240429,
LINC02039, NT5E, AC022726.2, RNU6-559P, CCM2L, RPL7P29, LOC105377366, FEZF1, ARK2C, HOXA5, TET3, RGS5-AS1, ATP6V1C2, CHPF2, LSP1, PARP11, C1QTNF7, AOX2P, COL28A1, DGAT2, ENSG00000237836, ENSG00000225078, ENSG00000261553, AC008543.4, KBTBD11,
AGXT, UBE2C, ENSG00000232298, LCMT1, INSM2, POU2AF3, ZNF141, EGOT, TTC21A, C4orf51, DCX, ENSG00000255439, ENSG00000273269, PEX12, AP001453.1, C1QB, HOXC4, RAE1, ENSG00000262810, SSBP3P6, FERRY3, ENSG00000116652, SPTSSB, NUP50-DT, LINC03043,
MAG, POLG2, MTCO3P12, VANGL2, MR1, MALSU1, AC016813.1, AKAP5, SLC25A51, DDC-AS1, ENSG00000277119, RNU1-105P, SPR, SOX2-OT, ZNF20, UST, MPC1, RO60, WDR11, CRTC3-AS1, TPH2, ENSG00000224441, CDK8, AC099508.1, ENSG00000215878,
AC013553.3, NUP42, DACT3, PSG11, TRIML2, RPRD1A, MSH5, LRATD2, ENSG00000224208, RPL21P72, TOB2, EVI5L, VGLL1, C9, ACVR2B-AS1, DLEU2, ASS1, FIRRM, AC005225.2, CYP4F2, ALG8, AL365205.3, ELOVL5, ENSG00000260828, TRANK1,
SNX8, NDUFB11, ATP5MC1, SPRED3, PRRG2, NSMCE3, ZNF750, ENSG00000227722, CCNO, AC022784.3, ENSG00000267737, AC104233.1, DENND5A, C15orf61, LY6S-AS1, AC026316.2, SNAI2, RASAL2, ENSG00000270378, ALDH1A3, CNGA1, ZNF569, KCNK2, ENSG00000235501, EBAG9,
ZNF558, CXCL12, ENSG00000267322, SEMA6C, SBK2, BRI3BP, STAT3, ENSG00000233805, SNHG33, ENSG00000230091, ZNF844, LINC01972, COPS3, HEY2, CD44, LOC124901355, RIPOR3, INKA1, HMX2, COX6B1, PCDHB11, RPL19P11, SAMD14, VPS28, ENSG00000273345,
FAM86GP, RNF7, TRIDDENT, LNCOC1, GPRC5C, EIF5, AC012360.2, LINC02639, MT1JP, TALDO1, IER5, ENSG00000186448, DUSP16, PATL1-DT, TOLLIP-DT, BET1, ENSG00000259953, S1PR4, DIS3, DCSTAMP, PRKY, LOC646012, NAA15, FOS, DSCR10,
MAN1A2, CHD2, FAF2, IRX6, GABRB3, SLIRP, GVINP1, MIR635, KCNG3, EFCAB5, CDC45, IL6-AS1, FCF1, JADE1, FAM47E-STBD1, ENSG00000267314, KRT8P5, LINC01871, DLG1, RN7SL172P, BLTP2, FHL2, DNAJA2-DT, ENSG00000268869, CLCN2,
AC010998.2, LOC105378482, MISFA, ZHX1, ZDHHC20P3, ENSG00000259381, IKZF3, SERPINB4, SLC25A44, ZNF703, H3C1, PDHX, MIER3, COQ3, CHRNA7, AC108693.2, JPX, NDUFB1, RTN4RL2, AC018690.1, CPD, DNAI1, GULP1, ENSG00000228700, AC011374.1,
CLINT1, OR2B11, ENSG00000272104, SLC25A1, ARPP21-AS1, HECTD3, TTPAL, IGF1R, CDCA5, NUP133, RFWD3, RNPEP, FBLN2, AC106782.5, C5orf15, PDE11A, MTG2, SRSF9, ZNF713, ENSG00000217408, BRK1, MIR1295A, RTCA, MYO1A, ENSG00000224367,
NEMP1, CALM1, S100A9, CENPE, ENSG00000182257, AC005828.4, ENSG00000253273, ENSG00000205625, ABR, HSF2, LAMA4, OCEL1, FGFR4, PMP22, FRMD8, DPH6-DT, COQ7, LINC00869, HNRNPLL, ACP3, ANKRD16, ENSG00000281974, SYNDIG1, IKBIP, AC112236.2,
NOD1, ADO, NOP2, ERAP2, EPAS1, AL390760.1, FLNC-AS1, BBS9, ENSG00000228015, LINC00886, TAFA2, DNAJA2, MIR885, CPNE7, ABCB10, LINC02534, ENSG00000156273, ENSG00000249519, ENSG00000230124, ALDH3A2, ZG16B, ENSG00000276156, EPN1, TRPM7, ARMC6,
ENSG00000228274, AQP1, KATNBL1P5, AC008572.1, EP300-AS1, AC064801.1, TGFB1I1, AL080276.2, GINS2, HCG25, AC009148.1, ZFAND3, BMI1, FCF1P3, RAPGEF4, NUDC, RNF41, ENSG00000259467, HIF1AN, AF233439.2, MIR5091, ENSG00000224322, MAP7-AS1, PROCR, OSM,
FAH, MED11, USP30, TRAPPC2, POLI, EXOSC5, ZNF683, PDXK, QDPR, ABCB1, AC087318.1, DUSP10, RCL1, NAT14, SNORD114-1, ETFRF1, AC131254.2, LOC105379178, CRKL, ENSG00000249967, AC092068.1, AC103952.1, SMC2, U91328.3, EGILA,
AC245041.2, LINC01968, TRIB2, HEXD, PRRT1B, APOL2, ARFRP1, KLK1, CLDN20, KIN, AMN1, ZNF25, TSPYL1, SRD5A1, RPL29P29, UAP1, MARVELD3, AL161757.5, NPEPPS, SCNN1B, INTS1, LOC101927993, MT-ND4L, ACOX2, LINC01411,
ENSG00000223559, ISG15, AL359706.1, MT-ND1, TRAPPC11, SSB, LOC100288590, SLC9A8, MCM10, CNIH2, CSTF3, LINC01482, GOLGA7B, ENSG00000228782, TMEM229B, DDX11, BST2, GPHN, FMN1, CKAP4, ENSG00000253784, ENSG00000236617, MTF2, VAV1, DNAJC5,
PARM1-AS1, ENSG00000249881, SKAP1, EFEMP1, ZDHHC14, CYFIP2, IRX4, LOC100420385, LINC01555, AP002907.1, MOB4, SLC25A48, CLPTM1L, INSIG2, BDKRB2, TERF1, RN7SL363P, RNU6-316P, ENSG00000215448, ATP6V0D1, GPR180, ASPM, RN7SKP106, ZDHHC7, PKD2,
ENSG00000279114, LINC02583, MIR490, ZMAT4, HIGD2AP1, MS4A14, NDUFS1, RNF138, ZNF773, TRAPPC9, ANKRD31, PCGF5, RNA5SP382, HARS2, AC078880.2, GALK2, DNAH14, CFAP95, PPP3CA-DT, OR7E14P, AC104461.1, RNU6-1216P, ZBTB5, AKR1E2, ARHGAP36,
DCLK2, HNRNPD, SERF2, RPLP2P4, MIR34AHG, ME2, GFM2, ENSG00000228181, RBM45, ENSG00000258668, EXOC3L1, CD46, TUFM, UQCRH, GNB4, PAQR4, TULP4, PARN, ENSG00000255155, AC079362.1, VPS13D, MIR205HG, ANLN, ENSG00000249623, ENSG00000276185,
ENSG00000250629, IL2RB, C13orf46, ROSSALIND, RIPK1, SPATA46, RPL7P10, RPL21P43, BAZ1A, ACTBP14, ENSG00000250835, FUOM, ENSG00000280185, SNRPE, ODF2, AC008735.1, MATN3, ENSG00000247844, ARIH1, IMP3P2, SMIM18, LEF1, SF3B6, DNASE2, BMP2K-DT,
NADK2, GFER, IGHV3-7, TAF6, HES5, SCARNA2, UNC5A, TRAJ50, ENSG00000272139, MRPS24, B3GALT6, ENSG00000258627, LOC101927839, ENSG00000247199, BCRP8, MEF2C, ADAM22, ENSG00000242136, HSF1, SETDB2, PEX13, MRI1, MIR2113HG, ARHGAP33, ABRAXAS1,
ZNF155, CNR2, KANSL1L, CHCHD3, ENSG00000258957, AC006483.2, NELL2, FTO, NHSL3, ENSG00000271253, MIR374C, TRAPPC3L, OXA1L, MED31, MAK16, A1BG-AS1, PRR5-ARHGAP8, ENSG00000272297, FAM174C, PSMA6, YIPF6, ENSG00000275826, ENSG00000251312, AFG2A, HIP1,
ENSG00000214759, PM20D2, LSM14B, PSMD14-DT, SULF1, KDELR3, CGGBP1, MRPL4, RN7SL58P, ELL2, MYO7A, RN7SKP290, SPINT2, ENSG00000225046, ZNF112, ENSG00000259725, TARS2, PURPL, RBP3, ANAPC5, GATM, PTPRC-AS1, LUCAT1, ZNF592, RTRAF,
SLC6A14, SLC26A9, NR5A2, EED, PTPRG, ENSG00000229609, ELP1, ENSG00000255669, CAP1, NRXN3-AS2, LAMA5, EFCAB14-AS1, LOC105369167, CAMLG, ENSG00000264845, RPL22P2, MPHOSPH10, ANKRD52, TCP11L1, FKBP3, DDIAS, RNF216P1, OAZ1, ENSG00000271100, SLC44A5,
CD48, NFXL1, GOLGA7, RNU6-696P, CBR3-AS1, MT-TL1, ENSG00000252211, C19orf67, RXRA, TRBV13, LXN, SSTR1, AC106795.2, TRBJ2-7, AC078777.1, HOXA13, MFAP5, CHAC2, AKAP11, ZNF503, AC009063.1, MT-TS1, KDF1, ATP5MK, ZNF423,
BCRP2, DCP1A, RPP38, AP000640.1, C14orf39, PTPRN, FAM234B, SUGT1P2, AC011753.2, PLAGL2, RHOU, PARD3B, ORC1, ENSG00000244039, MTATP6P14, ENSG00000214301, ACKR3, RNU6-139P, AL135910.1, PRRT2, RAMP1, CCNJ, ENSG00000231655, TSPYL2, MIR548AM,
RTF2, AMY2B, TSSK6, BDNF, LINC02815, ENSG00000238162, GLUD1P3, TRGVB, JAKMIP1, ACE2-DT, SLC25A19, NUP188, NIPA2, ENSG00000276685, MIR4661, ZNF83, ENSG00000253720, ENSG00000224162, ENSG00000259275, SYNGR2, VCPIP1, RNVU1-22, LINC01089, IDI2, LY6E,
ENSG00000232238, SART3, OSBPL1A, ENSG00000249453, CNOT7, AC113391.2, ZNF37A, PNPLA3, MIR3927, DUSP13B, GALNT10, MIR563, SLC25A3P1, AC009303.3, AQP4-AS1, AC117503.1, RNU4-70P, SHROOM3, ERMP1, PSMA4, TSC22D3, MIR3158-1, ENSG00000264564, RHPN1-AS1, ENSG00000279859,
LOC105375623, CEP152, OR5AM1P, TMCC2, GOLGA1, AMDHD2, DTX1, SREK1IP1, ENSG00000239218, ENSG00000261549, DIAPH2-AS1, GDF9, RNU6-258P, AC069185.1, TMEM86A, AC010336.6, AC025287.2, ENSG00000213650, P2RY14, ENSG00000226239, FDXR, MXD4, AC117462.1, MLH1, OR2F2,
CLTC, RHBG, ENSG00000232605, HOXC9, RPS6KA5, ATP23, AKR1C4, ENSG00000228027, CGB7, RRS1-DT, SLC9C2, AJAP1, LIMCH1, NKG7, DOP1B, AC242988.1, FAM194C, MAT2A, JPH1, LSAMP, ALDH3B1, AXDND1, LIN7C, ENSG00000260233, AC113398.2,
AL359258.2, GPBAR1, LINC01258, SLC39A3, IMP3, ENSG00000279613, AC022364.1, ENSG00000237042, GP2, GBF1, FSAF1, ENSG00000266950, MIR550A1, CSTPP1, ZNF861P, ATP6V0B, LINC01697, BDH1, HPS5, AFG3L2, ENSG00000232022, ENSG00000259235, SPHK1, ZYX, ARRDC4,
ENSG00000260174, RN7SKP220, ABTB2, PDE4DIP, RPS15A, ENSG00000280311, RNU7-73P, P2RY6, GORAB, TIPE1, FBLIM1, ZFHX2, USP32, RPS7P8, GALNT4, SNORA84, AP001189.5, CYP1B1-AS1, ENSG00000259929, ZDHHC22, IGBP1P5, NOP16, ETNK1, PRSS27, POLR2J,
SNHG15, DNAJC4, LRP2, ENSG00000230438, LINC01465, USP5, CCBE1, TRBV10-3, ENSG00000253294, SCOC, GTF2B, SLC25A25, SIAE, TMC6, TRIO, TCF19, AL136099.1, CCR2, PRR3, MPZL1, DOCK5, RNU5F-1, SPA17, TRAPPC1, ENSG00000229647,
RASA4, MORN2, TICAM1, AP003472.2, LINC00216, SLC35B3, CHMP6, AC112242.1, ENSG00000234999, RNU6-813P, AL160006.1, ENSG00000279198, ZNF668, LINC01664, HMGB3P29, ENSG00000223478, ATP4B, FAU, ZNF506, ENSG00000243635, AC091180.4, AC015813.1, CLVS2, XBP1, MYRF,
TEX55, ZNF652, ENSG00000268107, ENSG00000280916, AC096588.1, PREPL, RN7SKP190, NFIX, ENSG00000224632, NUP93, AURKA, AC103764.1, ZDHHC13, ENSG00000251537, AC007731.3, AC008601.1, SLC12A3, ENSG00000280440, LPAR6, ENSG00000257912, MARCHF10, EGLN3, LARS2, EDRF1, RUSF1-DT,
ENSG00000226864, ZNF92, RPSAP62, SS18L1, PGK1, ZNF138, CISD1, RP1L1, NPPC, AC073842.2, MAPK4, ENSG00000218596, AP1S2, ZSCAN20, S100A3, MORC2, ENSG00000282995, RPL23AP11, RNASEK-C17orf49, TAPBPL, PRUNE1, PTGES3L, AL136376.1, ZNF565, PIF1,
AP001469.3, SYPL1, ENSG00000231881, ZNF433, ENSG00000256514, UQCR10, ENSG00000230530, TNFRSF4, BICD1, SNAI3-AS1, G6PD, RPL21P28, PATZ1, SUN1, CCDC90B, SEC24C, PLCG1, SLED1, NDUFAF8, ENSG00000235957, ENSG00000268790, ZNF655, TRIM62, C8orf34, TRERF1,
ISCA1, RNA5SP168, PPCS, ACIN1, RNA5SP61, CBLC, SORCS3-AS1, SMYD4, COG1, AC136424.2, UCK1, PTAFR, ALDH7A1, RERGL, SNORD3P1, RBSN, LINC01909, TACR3, ENSG00000270252, NR2E3, BICRAL, ENSG00000214439, NR2F1-AS1, SEMA4G, ENSG00000258774,
CALML4, MAMSTR, RPL36A, ZC3HC1, TOMM6, SNF8, CERS6, AL357078.1, RNU6-65P, ENSG00000280326, RTN4RL1-AS1, Z97192.1, AC000123.1, DZANK1, HERC1, TMEM233, PLIN5, NPRL3, CADPS2, ITGB1-DT, TMTC1, ENSG00000259569, PLA2R1, PIGF, IL13RA1,
ENSG00000224758, CTC1, AL590714.1, CRAT37, KIF21A, SF3A2, HECTD2, LOC158434, AC124319.2, PIP4P1, SNX13, U8, FAM107B, TIMM44, ENSG00000257114, POFUT2, SOX12, ITPR1-DT, AC013451.2, LOC102724877, ANKRD11-AS2, PRAME, CTDP1, GUCD1, ZNF34,
RNU6-1291P, HMGB1P50, FAM241A, PELO-AS1, MMP8, RUSC2, ENSG00000280904, MCPH1, AL135786.2, AC015818.2, ENSG00000237453, ENSG00000241767, MIR346, ENSG00000238123, LOC124901122, ZNF841, AP3M1, MIR4483, PYCR3, ENSG00000204060, RNU6-907P, KPNB1, NWD1, ZFP37, PKP1,
MGP, PAX9, RNU6-648P, PI4KB, PHAF1, ENSG00000253817, CAMKMT, PTX3, AC102941.1, PRR7, SLC2A13P1, AC008735.2, AL512306.3, BTRC, SPCS2, RGS22, RP9, ENSG00000259564, CKS1B, LOC107985213, AL158835.2, C2orf68, UBIAD1, LPAR2, AC026191.1,
GEM, CBY3, C16orf95-DT, ENSG00000213601, ZNF530, RPL23AP77, DLAT, HIGD2A, KIF15, NEURL2, USP27X-DT, MIR375, ENSG00000232947, ENSG00000229532, ENSG00000255518, STOM, TMEM175, POLB, NCBP3, TRBV27, LINC02032, PTENP1, SARAF, SLC25A3, SNORD43,
FREM1, POMT2, ENSG00000189423, MMP2, TNFSF18, NFE2L3, AC068675.1, ENSG00000227813, TMEM273, ZNF529, MTSS2, ACTR1A, PTPN3, ENSG00000230611, ASCL2, ALKBH2, FAM78A, NBAS, UBR7, ZMIZ1-AS1, ATP5PBP1, NUDT12, MANCR, RASAL3, AC011815.1,
BTC, AL353708.3, R3HDM2, ENSG00000244560, RWDD3, CERS1, CMC2, BEND7, CFAP298-TCP10L, NGFR, NIM1K, FAM114A1, ZDHHC6, ENSG00000130703, ACER3, NFATC1, PRRC2C, MTNAP1, KCNJ11, MAJIN, PML, ANXA9, DHX15, PIGU, ENSG00000233858,
AL020997.2, ANKRD6, ZNF541, ZNF420, ENSG00000231369, MIR5695, CACNA1A, WWC3, PTCD1, TXN, MRPL24, SRSF4, NGRN, TBATA, DAPK1, RPL21P6, RPL27P11, KSR2, HEBP2, TUBAP11, HLCS-AS1, ENSG00000236591, AC098657.2, TSHZ1, LINC01806,
MAPK8IP1, AC006238.1, UVSSA, UBE2Q1, MIR5000, RMND5B, RPL30P1, MIR5188, SYNPO2, UBE2L5, GSN, PAPPA2, IGLV3-22, ENSG00000241143, FPGS, RAB17, CATSPERT, RBX1, C22orf31, AC083843.2, CHFR, RDH16, TREX1, ZNF706, TP53I3,
TM4SF19, DLC1, FPR1, RNU5E-3P, SLC35B1, TFB2M, HCFC2, ENSG00000255280, UBR4, RNU6-1016P, PHETA2, KDM5B, SAMSN1-AS1, ATXN7L3B, PNO1, TFAP4, MSANTD2, ABCC8, SNW1, TP73, ACTBL2, ROCK1, ENSG00000253660, THAP7, H2AZ2,
MAN1B1, SEC23IP, FXYD3, ZNF747, TARDBP, SLC44A4, DPP9, MIR548AL, LSM12, SNORD105, TIGD2, KPNA1, TXNDC11, GPNMB, ENSG00000151327, ENSG00000267375, GTF3A, CXCR6, AC093627.3, THRAP3, IFI35, TG, MIR3168, ENSG00000239967, ARMC12,
DOLK, KMT2D, LONP2, KDSR, RNU12, MYOCOS, TIMM23B, IFI27, AL136131.3, AL139424.1, TMT1A, AL139120.1, LINC01600, DDX59-AS1, ENSG00000260572, CNOT10, EFNA1, RBBP7, ZNF121, RBM27-POU4F3, ENSG00000269403, ENSG00000270562, SAXO5, ACTB, EVPL,
RN7SL342P, ACSF3, ENSG00000268100, TMEM268, CDH3, CDK14, ENSG00000233117, SLC17A2, TOP1MT, TRIM26, PLSCR4, CABLES2, LRIG2-DT, DGKZ, CDC42BPB, WNT11, AC018521.3, LINC00862, MIR9-3HG, RN7SL210P, CBX1, PI4K2A, ENSG00000259242, MTND4LP26, SMKR1,
CCDC25, VDR, AGBL2, EPG5, KLK2, MDM2, LPCAT1, ARHGEF37, GLYCTK, THY1, AC011601.1, PELI3, COPS9, ZNF728, INTS6-AS1, APBA2, AC010997.3, AC022509.3, DSCC1, NDST3, MOB3A, KRT23, AC005394.1, PDHB, OR9R1P,
CAT, NINJ2-AS1, ZNF12, EIF4G1, AC010201.1, ADAM9, ENSG00000225613, ENSG00000234076, ENSG00000258457, RSPH14, ENSG00000256721, ENSG00000233008, OR5BC1P, TMEM182, PSRC1, LOC124905013, BEX4, AP001025.1, LINC00996, MIR4437, ENSG00000257839, ANKFY1, BX640515.1, USP28, GIMAP6,
CNTNAP2, LRRC8C, NABP1, IKZF4, ZNF766, KBTBD8, NMRAL2P, LINC01549, SDHAP4, AL445309.1, ENSG00000277981, MT-TL2, BPTF, MIS12, NR2C2AP, FUBP1, SYNJ2BP, PPP3CA, FRS2, NR3C1, ENSG00000259350, AL358933.1, TPSAB1, LINC01513, PTPRF,
HEXA, LOC102724087, GCOM1, ADAM20P1, RNF217, ARMCX4, ENSG00000259349, GALE, SCYL2P1, NTMT1, ENSG00000233155, CX3CR1, MKLN1-AS, AC018521.4, ENSG00000274760, ENSG00000249888, GTPBP1, LINC03002, SCAMP4, Z95114.4, AC110769.1, AGGF1P4, ENSG00000275674, PSMD4, ZCCHC9,
IAPP, ETNK2, AC092155.1, UGGT2, TRIP13, SLC22A10, RBM17, SGPP1, ENSG00000256825, TIPARP, AL162231.2, ENSG00000254363, PRPF38A, MSH3, RXRB, DNAJC13, LRRC8B, ECE1, TBX18, PLAUR, GIPR, MYG1-AS1, RERE, ATL3, LINC02154,
AC103808.3, ZNF69, RHCG, LINC01443, AC092142.2, SETBP1-DT, ENSG00000263307, AC112693.3, ASAP3, SASS6, CMAHP, ZHX1-C8orf76, ATP6V1B1-AS1, SFXN5, DHX40, ENSG00000248538, RPL23AP61, IGHVII-30-1, ENSG00000188365, ATP5MG, PSMA5, PSMD10, HIPK3, AC113361.1, ZNF426,
GUSBP5, PPARD, RPL35AP18, ARHGAP31, DUBR, ENSG00000272734, PLXNB2, STARD13, NDST1, EFHC1, NEAT1, TMEM41A, GPA33, PDIK1L, GINS4, MTCO2P23, NMRK1, AC090587.2, GNA15-DT, ELN-AS1, PIERCE2, ZNF579, UBL3, LHX9, ENSG00000258044,
SNHG16, ENSG00000250271, ASPDH, RNASEH2A, AC012442.2, MKRN2, GLRX2, CSMD2, SVIL, AC037487.2, RN7SL444P, DNLZ, NEMF, CSNK2B, HOMER1, PPP1R14B, TCP11L2, G2E3, PAXBP1-AS1, RBMX2P1, LDLRAD3, PCDH1, CDK6-AS1, ENSG00000230161, BST1,
AC139795.2, LINC02620, RBM44, HSPA8, CDKL3, MIR3131, ENSG00000230140, C3orf36, VEZT, SLC5A9, LOC101927769, AL132801.1, ADAD2-AS1, AL358334.3, TRMT61B, AC025257.1, CASS4, GNE, C3AR1, DNAJB6, SNUPN, CPEB2-DT, BTN2A1, MYO1C, ENSG00000237499,
UPP2, CLIC3, ENSG00000236751, ATP2B4, DHRS13, PCED1A, PDIA4, ETV2, TBC1D1, SNORA11B, TMEM92, CATSPERB, AC010163.1, PHKB, CXXC5, HECA, MIR6070, AC091059.1, CD276, RNU6-260P, JARID2-AS1, FAM222A-AS1, LERFS, C8orf58, MSN,
OTUB1, PHF13, C10orf67, TYW1, AC114401.1, RTN4R, ZNF738, ENSG00000259162, ENSG00000232874, ENSG00000225864, VPS9D1, ZNF485, LOC391713, RAB4A, LOC101929270, FBXO9, DNAJB8, TMEM87B, IL7, SCIN, PIP4K2A, MIR130AHG, ENSG00000248458, AURKB, SNORD61,
GPR141, PACRGL, GPR37, FER1L4, TMCC3, ENSG00000236365, ENSG00000272921, CPT2, ZBTB3, CCNY, RNU6-197P, KPNB1-DT, RNA5SP33, DNASE1L3, ZBTB20, BCLAF3, NFKBIB, DDX39A, ENSG00000260395, ASB7, CTH, C1S, SDHAF3, KRTAP5-AS1, AC073869.3,
ZNF438, AC111149.2, ENSG00000269939, ENSG00000277142, MICU2, H2BC7, ENSG00000244619, ADCY10, ADGRV1, CRYZL2P-SEC16B, SYNJ2, RN7SKP193, ACTG1P15, YJU2B, ENSG00000254054, RASGRP3, LIN28A, AC004223.2, UNG, ENSG00000257545, AC011005.4, P2RX1, SENP3, BRF2, ENSG00000224187,
LOC101060199, ALPK2-AS1, C22orf23, ENSG00000278993, AL356310.1, IFNAR1, GMPPB, ENSG00000259354, ENSG00000279407, PDZD8, INTS6L-AS1, ENSG00000267125, DCPH1, ENSG00000229878, CLSTN1, BDKRB1, KYAT1, HDAC2, ZNF283, ENSG00000248854, EXOC7, KRAS, ENSG00000274922, NELFA, CPNE1,
DMPK, SSBP1, FMN2, VESTAR, RPSA, ZC3H15, AC009570.1, IRGC, ENSG00000248222, AC127537.1, ENSG00000247324, CSTF2T, LRRC37B, AP000821.1, TMEM234, CD164, RHOJ, ENSG00000283669, SCFD2-AS1, CDK18, LRRC17, CBX5, F2RL3, NBPF19, ARPC1AP1,
ENSG00000272407, ENSG00000237617, FAP, SDCBP, ICAM3, KLF2, SPPL3, ENSG00000253553, RASSF10, RNF125, MIR3973, TLCD3B, ZNF519, RPL31P62, MIR6089, RPL32P27, MANF, ADRM1, TAS2R1, ENSG00000272969, LOC124900563, AC008957.3, SMAD7, COX7A2, IER3IP1,
ENSG00000229530, ANKRD19P, ZNF791, ZNF843, CCL28, AL031663.3, REEP2, LONRF1, AC124944.1, IFITM1, MROH8, AC004854.2, LINC02721, NUP160, NUCB2, FBXO45, ENSG00000258897, ENSG00000228322, ARHGEF39, AL590787.1, ZBTB9, MARCHF10-DT, DDX18, MIMS1, RPL17P15,
NFIB-AS1, STUM, PWP1, PLK2, PCNX4-DT, RNPC3, ENSG00000279093, NRAS, ZNF606, ENSG00000168852, PLPPR4, ZNF800, FIBCD1, MSI2, OSBPL10, HOXB2, CCDC85A, C1orf105, REPIN1, PNRC1-DT, ENSG00000275801, PAX6, ENSG00000226822, DHX38, TAGLN2,
CEACAM16-AS1, SEPTIN7P12, CTIF, ENSG00000256237, ELANE, AC079385.2, LOC100421775, SLC6A12-AS1, AC005696.1, DBF4, ENSG00000250027, FIGNL1, ENSG00000260156, ENSG00000258881, OFD1, MYT1L, ENSG00000268643, COXFA4L3, ACOT6, TSPAN12, SNORA38, ENSG00000267002, RN7SL757P, MEAF6, PAMR1,
CDK15, RNU6-170P, IL31RA, POC1A, ALDH16A1, CYTH3, PIWIL1, LOC105377329, SH3GL1, S1PR1, DHX35, ENSG00000280254, CYP4B1, WDFY4, RNASEL, SLC22A5, TMEM258, RPL4, GLDC, PIGA, TUBA1B, MT-ATP8, BAHCC1, PRPF39, MIR519C,
NPDC1, SLCO2B1, ENSG00000227615, PIGT, BRMS1, AC011352.1, HK2, NFU1, ENSG00000230474, CFAP97, GATA3, NDUFAF2P1, LOC100288637, ENSG00000215110, IFT46, CNGA4, LINC03126, AL357172.1, MIR3934, PRR14, SMURF2, GLRA3, DDX60, MIR23A, METTL15,
ENSG00000273571, SLC25A45, SLC13A3, UBL5, LOC101927572, MIR587, AC026401.2, IGFBP7, DLD, AL034428.1, AL078605.1, C6orf141, VPS13B, AL121906.1, ENSG00000233871, ENSG00000233099, ENSG00000249686, CERCAM, CHSY3, CCDC83, SERP1, SCN3A, ENSG00000256987, CCZ1B, ARHGAP22,
TLX2, MAPK13, ZNF664, LOC107984010, AC092468.1, AL049780.2, NELL1, CNIH1, MTND4P24, SARDH, ZBTB10, ENSG00000256377, LOC105369908, MAPKAPK2, MOSMO, ENSG00000215067, LOC124902324, NTAQ1, AC008738.6, NFRKB, RTL10, ENSG00000264630, OTUD6B-AS1, CARNMT1, ZCCHC10,
ZBTB24, MIR5197, PDZRN3, ENSG00000249489, SLC7A8, HOXA7, PXK, MIR367, RPA1, ENSG00000233937, AC009269.3, CENPH, NAMPT, PTPN13, DNAH10, ENSG00000213904, DBF4B, LOC101928924, PTPRB, AC010745.4, GABRA1, CCDC134, F7, RN7SL525P, ENSG00000276074,
FKBP15, AC008429.3, TMEM198B, IPO5, SFMBT2, LOC124904580, ENSG00000250705, TRIP4, ENSG00000213400, MIR4715, PARGP1, FANCI, FBLL1, ZBTB26, BUB1, POLR3B, AIG1, FOSL2, PAIP2B, NXT2, LINC01013, ETFA, NR4A1, DBNDD1, LOC105370921,
ENSG00000269755, ENSG00000272524, ENSG00000232121, BPNT1, ENSG00000227248, GLOD5, KBTBD2, DDB1, GARIN2, CTBS, SACK1E, KDM3B, AL161756.1, EXOC1, MAP1LC3B2, ENSG00000283366, KLHL35, ENSG00000260976, ENSG00000244513, DMXL1, LYSMD3, NANOS1, UTRN, TMX3, RN7SL820P,
ENSG00000255921, SYNJ2BP-COX16, UPF2, FOXK1, CFAP73, FSHB, ENSG00000280099, C14orf93, UGT1A6, ENSG00000258091, TSNAX-DT, DUSP5, GSX1, ITPRID1, ENSG00000230295, DBP, SKP1P5, ORC5, ROBO1, MIR802, WDR76, ENSG00000256972, ENSG00000229023, RBM39, FN1,
AL133304.1, RNA5SP210, PET117, SF1, MIR548AQ, RN7SKP192, TMEM11, RAD51B, RPLP1P13, ERBIN, NUP62, MED9, FRY, RNU2-35P, SNORA60, AC079384.1, AL807740.1, UCHL1-DT, HLA-E, PSAP, ZBTB7C, PHC3, SRGAP2C, NLGN2, SYNPR,
IRAK4, JPT1, AC097381.3, GGA1, IGHVII-15-1, ATP5F1B, ZFP90, AC110285.6, GSKIP, TIMM10, TMEM167A, PSMC1, AP003469.3, ENSG00000263648, OR6B3, FAHD2A, NIPAL1, ENSG00000213160, RTEL1, MBOAT1, IFT70B, HOXA10-HOXA9, MAT1A, UBE2B, ABCB7,
LOC124904542, ENSG00000224063, ENSG00000235415, LINC00856, AC013762.1, ISG20, LINC02848, CTCF, LINC01264, ENSG00000246334, LTO1, MIR6888, BAALC, RN7SL211P, AC005828.3, CHIC1, ALKBH5, AC090227.3, ENSG00000250966, SRRM2-AS1, DYNC1I2, LINC01978, CHST15, RD3, RNU2-3P,
TTLL7, SIRPG, XRCC5, ENSG00000169093, LINC02612, ENSG00000223799, TIMM29, EML5, SOX5-AS1, ZNF572, CYB561D1, EFCAB6-DT, LUADT1, CALCOCO2, ENSG00000215158, SNORD52, H4C5, TP53RK, CAMP, RPS11, CAV1, LINC01293, SMG6, CCDC51, METTL23,
AC012615.5, LINC-PINT, ENSG00000276089, TMEM11-DT, NEUID, ACTR1B, NAXD-AS1, ANKRD13B, NDUFA6, ENSG00000279865, DNAJB5-DT, ENSG00000221514, AC109471.1, SIX3-AS1, SWI5, ENSG00000263873, AC092265.1, BTF3, METTL27, HR, MYL4, RNA5SP174, ATP11C, TMEM50B, AKNA,
PLAU, PVRIG, LOC101929457, PCDHA1, RNA5SP349, AHR, FFAR3, AL662844.4, CLN8-AS1, RNU7-4P, WTIP, ENSG00000258051, TJAP1, ELAC2, SERINC5, TRIM16, SON, KHDC4, FGD5-AS1, NEFM, AC011120.1, SULT2B1, TM7SF3, AC004803.1, ODR4,
USP2-AS1, TIRAP, P2RY13, PURB, LOC124900346, AL353699.1, HOXC6, LOC100129554, RPS27L, AC138646.1, AC010761.5, RHEB, GYPA, NXPH2, TCAP, BCAS1, ENSG00000226944, ENSG00000272410, EYA3, ARID4A, HMGB3P4, RN7SL78P, ENSG00000250599, CMC4, H2AC4,
ENSG00000279633, AKT2, HADHB, RMDN2, TMPRSS4, ENSG00000260803, CZIB, GDI2, ZNF252P, POLR3C, AC090957.1, LOC645967, ENSG00000276706, FAM220A, DEFB132, ENSG00000228839, ENSG00000279346, ZNF28, TMX2-CTNND1, AC007953.1, ATP7B, IL20, NAT10, GPC3, ENSG00000237876,
LOC101927798, TEX10, PPP1R12A, ENSG00000231916, POLR2I, LOC100130612, SF3B1, ENSG00000257193, ENSG00000231770, PSMB5, FGF7, ARHGAP21, DSEL-AS1, ENSG00000221562, SAT1-DT, UGT2B17, NECTIN3, ENSG00000232202, CDC20, ZNF623, PMM1, ENSG00000249240, INTS10, LOC124906380, AP000942.2,
ENSG00000272346, PLAC8, LOC730668, EEF1A1P25, ENO3, COG2, ZNF18, DNAJC9, ENSG00000270344, CUL9, NAPA, LOC284788, TSEN54, PCDHA7, NCOA4, ENSG00000261471, ZNF296, NLRP2, ENSG00000242573, WDR13, PVALB, ENSG00000226193, TRIM39, LOC100420122, H4C12,
AC020659.2, AL596094.1, PRKCQ, RPL26P10, DOC2A, SCAT1, TUBB3, MDH1, STARD4, ENSG00000271938, FOCAD-AS1, DTNBP1, BBC3, AL356441.1, TPX2, ENSG00000257221, PACSIN2, PFKFB1, ZBTB48, LGI1, ZNF730, SLTM, PIM1, ENSG00000273297, NUDT16L1,
IGSF22, GSG1L, AC007601.2, EPS15, RNA5SP339, ENSG00000233806, NFX1, REPS1, GNB1-DT, RNF220, LINC00867, AC124069.1, TRAFD1, HELZ2, TCIM, LINC02321, ENSG00000235159, SAXO1, ENSG00000249135, C13orf42, PTPRK, SLC14A1, ENSG00000266527, GIGYF2, CCDC40,
RN7SL81P, ZG16, ENSG00000272525, AK4, LIPA, SNURF, ZKSCAN2, AC000041.2, GPAM, ENSG00000282097, SYDE2, AC009365.4, ZNF358, ACSL5, TKFC, MRPS14, VPS4A, SOCS5P1, ENSG00000226330, AC068385.1, DCXR-DT, ZNF529-AS1, CTNNBL1, TRPV3, MTSS1,
ATP13A5, RTP2, SNORA68, IMMT, AC069213.1, TARS1, APLP1, COX7A2L, ENSG00000145391, ENSG00000237663, SLC12A2, ITPA, MTND2P5, RNU6-1230P, SLC7A6OS, ADISSP, PPIL3, MBTPS2, SIPA1, RPS27P18, RPL18A, CYP24A1, LYSMD2, KDM4D, TRAV8-2,
GABRG2, NHS, ENSG00000278874, PKP3, ZNF709, IRGQ, IGHVII-60-1, MIR3124, TRAV35, AC005920.3, AL662797.1, RPL17P32, RNF145, RNU7-21P, RFC3, ZNF818P, CREBBP, HDGFL3, MGST3, SLC2A4, ASPHD2, UTP23, KSR1, ILDR2, NAALADL1,
OR6C4, CABP2, ARHGAP42, ARPC4-TTLL3, ASXL1, ENSG00000244541, EXOSC7, ARHGAP18, RBBP9, GSTCD, ENSG00000230457, LINC01625, ARRB1, PIH1D1, ENSG00000227110, GSK3B, STT3A, ENSG00000258728, HYPK, ANKS3, LMAN1, DNAJA4, MECOM, MRPL19, ENSG00000270699,
ENSG00000280347, ENSG00000226412, RECQL, AMBRA1, HOMER3, ENSG00000279049, LEKR1, RN7SKP187, SLC2A8, ZNF782, TMEM145, RPS12, SPINDOC, SEMA3C, ENSG00000260657, ADAMTSL1, AL592166.1, CDK5R1, FANK1, EHMT2, RNA5SP164, AIDA, POR, LOC100533667, VTRNA2-1,
SMPD1, ENSG00000272888, RANBP10, NQO2-AS1, MEIOB, LOC124900291, VASP, TYW3, FHIP1A, TMEM237, AC005332.4, URB2, SPMIP4, MIR4705, FDXACB1, ZNF616, ENSG00000259300, LOC124900414, RPSAP52, ENSG00000250592, ACADM, STC2, ENSG00000260519, CELF5, ZBTB7A,
FAM117A, DYRK3-AS1, ATP5F1D, ENSG00000283445, AP001046.1, ENSG00000250357, MYO18A, MT-ND6, ANXA8, ENSG00000233780, ZNF391, WFIKKN2, ENSG00000253512, ENSG00000202344, TXK, BAZ1B, SNHG20, ZFR, AC022916.4, SLC16A7, MCCC2, LINC02554, TBC1D2B, ENSG00000270764, EXD1,
AC135048.2, ENSG00000261514, RPSAP31, ENSG00000250400, TRBJ2-4, AC002470.1, ENSG00000278454, ECPAS, ENSG00000256803, AC078909.2, ENSG00000226856, LOC107984643, TMEM203, GPALPP1, MYOZ3, WDR46, DENND4A, AC006458.1, ANKRD34C-AS1, COX6CP7, TXNRD2, COMMD9, NLRX1, ZNF264, STX6,
GPC2, PLGRKT, TK1, PARD6G, AL162591.2, OXA1L-DT, IRF3, RNA5SP239, IGLV2-8, PLEC, ZNF526, FGF3, GABRE, IGFBP2, SZT2, TRIM59, CSF2RA, SNORD55, AL357314.1, RSL1D1, ENSG00000229052, AC092756.1, PHAX, DEPDC1-AS1, SUGT1P3,
KYAT3, LINC01350, TRMT61A, S100A6, HAPLN1, TPRG1, PDE6D, TRAJ59, DNM1L, PRKRIP1, AL138899.1, CFAP96, YIPF1, CHCHD6, SYF2, TECPR2, NCR3, LINC00460, HECW2-AS1, PSKH1, AC090826.2, LMO3, ENSG00000214976, SNORD73A, RBMS3-AS3,
TUT4, KHK, PPP1R21, ENSG00000233081, RPS10P9, RPL15, HDAC7, STRADA, ENSG00000214121, RAD51-AS1, ZNF562, EEIG2, MIR3926-1, H2AC11, ENKD1, FBXO34, PLA2G4F, NDUFA10, RNU1-8P, PPP2R2C, BTBD6, AC004895.1, CIITA, OR6P1, BNC1,
ENSG00000250309, CPB1, LOC124905134, TATDN1, ENSG00000197744, SASH3, GNB1, LARP1, AC069503.1, ENSG00000270332, Z97198.1, P2RX6, NUP88, ENSG00000237887, OLFM2, TTC38, AL365181.4, AP4B1, MLLT3, SLC4A1AP, ENSG00000232743, PANK3, FAM24B, MRS2, CLCA4
